Lipofibroblast, Lung
Mus musculus, CellMarker 2.0

Papers: Thy-1 signals through PPARgamma to promote lipofibroblast differentiation in the developing lung. American journal of respiratory cell and molecular biology 2012 (PMID 22268140) | Evidence for the involvement of fibroblast growth factor 10 in lipofibroblast formation during embryonic lung development. Development (Cambridge, England) 2015 (PMID 26511927) | Single-Cell Deconvolution of Fibroblast Heterogeneity in Mouse Pulmonary Fibrosis. Cell reports 2018 (PMID 29590628) | Single cell transcriptomic analysis of murine lung development on hyperoxia-induced damage. Nature communications 2021 (PMID 33692365) | Characterization of the heterogeneity of endothelial cell in bleomycin-induced lung fibrosis using single-cell RNA sequencing. Angiogenesis 2021 (PMID 34028626)
Tissue: Lung
Condition: normal

Marker genes (14):
- Abcg1 (ATP binding cassette subfamily G member 1): single-cell sequencing (PMID 29590628)
- Ccl6 (C-C motif chemokine ligand 6): single-cell sequencing (PMID 29590628)
- Ear1 (eosinophil-associated, ribonuclease A family, member 1): single-cell sequencing (PMID 29590628)
- Ear2 (eosinophil-associated, ribonuclease A family, member 2): single-cell sequencing (PMID 29590628)
- Fabp1 (fatty acid binding protein 1, liver): experiment (PMID 29590628)
- Fabp4 (fatty acid binding protein 4, adipocyte): experiment (PMID 29590628, 34028626)
- Fabp5 (fatty acid binding protein 5, epidermal): experiment (PMID 29590628, 34028626)
- Krt79 (keratin 79): experiment (PMID 34028626); single-cell sequencing (PMID 29590628)
- Lipa (lipase A, lysosomal acid type): experiment (PMID 29590628)
- Lpl (lipoprotein lipase): experiment (PMID 29590628)
- Mrc1 (mannose receptor, C type 1): single-cell sequencing (PMID 29590628)
- Plet1 (placenta expressed transcript 1): single-cell sequencing (PMID 29590628)
- Plin2 (perilipin 2): reported as Adrp; experiment (PMID 22268140, 26511927, 29590628, 33692365)
- Pparg (peroxisome proliferator activated receptor gamma): experiment (PMID 29590628)
